HMGN3 (high mobility group nucleosomal binding domain 3)
Homo sapiens, RegNetwork

Targets (114):
- FGL1 (fibrinogen like 1)
- PPOX (protoporphyrinogen oxidase)
- MRPL40 (mitochondrial ribosomal protein L40)
- CEACAM1 (CEA cell adhesion molecule 1)
- LZTR1 (leucine zipper like post translational regulator 1)
- MALAT1 (metastasis associated lung adenocarcinoma transcript 1)
- TRMT2A (tRNA methyltransferase 2A)
- DGCR6L (DiGeorge syndrome critical region gene 6 like)
- AMN (amnion associated transmembrane protein)
- SULT1A1 (sulfotransferase family 1A member 1)
- DNAJB2 (DnaJ heat shock protein family (Hsp40) member B2)
- SNAP29 (synaptosome associated protein 29)
- SLC25A1 (solute carrier family 25 member 1)
- NOTUM (notum, palmitoleoyl-protein carboxylesterase)
- SLC39A5 (solute carrier family 39 member 5)
- MTTP (microsomal triglyceride transfer protein)
- QKI (QKI, KH domain containing RNA binding)
- MTHFR (methylenetetrahydrofolate reductase)
- ETFB (electron transfer flavoprotein subunit beta)
- AOC3 (amine oxidase copper containing 3)
- SDF2L1 (stromal cell derived factor 2 like 1)
- JUND (JunD proto-oncogene, AP-1 transcription factor subunit)
- RTL10 (retrotransposon Gag like 10)
- CD7 (CD7 molecule)
- LRRC74BNL (LRRC74B N-terminal like)
- ZNF280B (zinc finger protein 280B)
- ACTB (actin beta)
- CA5A (carbonic anhydrase 5A)
- LYL1 (LYL1 basic helix-loop-helix family member)
- DGCR2 (DiGeorge syndrome critical region gene 2)
- SULT2A1 (sulfotransferase family 2A member 1)
- LSR (lipolysis stimulated lipoprotein receptor)
- CLCN6 (Cl-/H+ antiporter 6)
- JUNB (JunB proto-oncogene, AP-1 transcription factor subunit)
- PHF19 (PHD finger protein 19)
- VWA7 (von Willebrand factor A domain containing 7)
- GNB1L (G protein subunit beta 1 like)
- LINC00910 (long independently transcribed non-coding RNA 910)
- SULT1A4 (sulfotransferase family 1A member 4)
- FASTK (Fas activated serine/threonine kinase)
- ASPSCR1 (ASPSCR1 tether for SLC2A4, UBX domain containing)
- FAM78A (family with sequence similarity 78 member A)
- DDAH2 (DDAH family member 2, ADMA-independent)
- MAPK1 (mitogen-activated protein kinase 1)
- QRFP (pyroglutamylated RFamide peptide)
- NEAT1 (nuclear paraspeckle assembly transcript 1)
- RAB36 (RAB36, member RAS oncogene family)
- VDR (vitamin D receptor)
- CCL14 (C-C motif chemokine ligand 14)
- ETV4 (ETS variant transcription factor 4)
- INSIG1 (insulin induced gene 1)
- FGFR3 (fibroblast growth factor receptor 3)
- FABP3 (fatty acid binding protein 3)
- AKR1C1 (aldo-keto reductase family 1 member C1)
- UBE2L3 (ubiquitin conjugating enzyme E2 L3)
- DDIT4 (DNA damage inducible transcript 4)
- HIRA (histone cell cycle regulator)
- ANKRD30BL (ankyrin repeat domain 30B like)
- ZNF74 (zinc finger protein 74)
- MST1 (macrophage stimulating 1)
- BCR (BCR activator of RhoGEF and GTPase)
- SEPTIN5 (septin 5)
- ARVCF (ARVCF delta catenin family member)
- UBAC1 (UBA domain containing 1)
- ERBB3 (erb-b2 receptor tyrosine kinase 3)
- MED15 (mediator complex subunit 15)
- GP1BB (glycoprotein Ib platelet subunit beta)
- THAP7 (THAP domain containing 7)
- THRB (thyroid hormone receptor beta)
- THAP7-AS1 (THAP7 antisense RNA 1)
- NKD1 (NKD inhibitor of Wnt signaling pathway 1)
- PRAME-AS (PRAME antisense RNA)
- SDE2 (spliceosome associated SDE2)
- EDN1 (endothelin 1)
- BRCA1 (BRCA1 DNA repair associated)
- ANK1 (ankyrin 1)
- EBI3 (Epstein-Barr virus induced 3)
- TRIM50 (tripartite motif containing 50)
- YDJC (YdjC chitooligosaccharide deacetylase homolog)
- GSE1 (Gse1 coiled-coil protein)
- GNAZ (G protein subunit alpha z)
- FIBCD1 (fibrinogen C domain containing 1)
- TANGO2 (transport and golgi organization 2 homolog)
- ROCK1P1 (Rho associated coiled-coil containing protein kinase 1 pseudogene 1)
- TOP3B (DNA topoisomerase III beta)
- ADH6 (alcohol dehydrogenase 6 (class V))
- GPX2 (glutathione peroxidase 2)
- BHLHE40 (basic helix-loop-helix family member e40)
- DPEP1 (dipeptidase 1)
- PPIL2 (peptidylprolyl isomerase like 2)
- ARHGEF10L (Rho guanine nucleotide exchange factor 10 like)
- CORO1C (coronin 1C)
- NBPF1 (NBPF member 1)
- KLHL22 (kelch like family member 22)
- G6PC1 (glucose-6-phosphatase catalytic subunit 1)
- PI4KA (phosphatidylinositol 4-kinase alpha)
- NFE2L2 (NFE2 like bZIP transcription factor 2)
- YPEL1 (yippee like 1)
- RSPH14 (radial spoke head 14 homolog)
- DGCR8 (DGCR8 microprocessor complex subunit)
- PRAME (PRAME nuclear receptor transcriptional regulator)
- SLC2A5 (solute carrier family 2 member 5)
- PPM1F (protein phosphatase, Mg2+/Mn2+ dependent 1F)
- SULT1A2 (sulfotransferase family 1A member 2)
- HYAL1 (hyaluronidase 1)
- CRKL (CRK like proto-oncogene, adaptor protein)
- PMF1 (polyamine modulated factor 1)
- ELOVL2 (ELOVL fatty acid elongase 2)
- CCDC116 (coiled-coil domain containing 116)
- NUP214 (nucleoporin 214)
- AIF1L (allograft inflammatory factor 1 like)
- RANBP1 (RAN binding protein 1)
- ADARB1 (adenosine deaminase RNA specific B1)
- ESYT2 (extended synaptotagmin 2)
